high-affinity potassium ion transmembrane transporter activity
Candida dubliniensis CD36, Gene Ontology annotations

Enables the transfer of potassium ions from one side of a membrane to the other. In high-affinity transport the transporter is able to bind the solute even if it is only present at very low concentrations.

Identifier: GO:0140107
Parent terms: is a potassium ion transmembrane transporter activity
Aspect: molecular function
Evidence codes: IEA electronic annotation

Genes annotated directly (1):
- TRK1 (Trk1p): enables, IEA
